Disease: Dopa-responsive dystonia due to sepiapterin reductase deficiency
Species: Homo sapiens
Database: Orphanet rare diseases and associated genes
Description: Dopa-responsive dystonia (DRD) due to sepiapterin reductase deficiency (SRD) is a very rare neurometabolic disorder characterized by dystonia with diurnal fluctuations, axial hypotonia, oculogyric crises, and delays in motor and cognitive development.
Identifier: ORPHA:70594
Parent terms: is a Dopa-responsive dystonia; is a Rare syndromic intellectual disability without multiple congenital anomalies/dysmorphic syndrome

Associated genes (1):
- SPR (sepiapterin reductase): disease-causing germline mutation(s)
